# GTF3A (general transcription factor IIIA)

Organism: Homo sapiens
Source: ChEA3 tissue library, hematopoietic
Content: genes co-expressed with the factor in samples of this tissue

Co-expressed genes (300):
HNRNPM, RALY, C1QBP, DOHH, APH1A, FUT7, PPP6R1, CHTF8, MLC1, ZBTB12, HNRNPK, EIF4H, PRPF19, IDH2, KCNAB2, DUT, NOP9, RPS24, RPL22, CFL1, SEC61A1, RPL6, NPM3, TMEM102, GANAB,
U2AF2, PDIA3, TELO2, ARHGDIA, TPT1, ZNF768, SLC25A3, RPL11, MAZ, EIF5A, SURF4, PTBP1, DPP7, EIF4A1, CCAR2, AK2, PFN1, SENP3, RPL26, HNRNPUL2, RPL39, XBP1, NELFB, RPS12, WDR5,
UBTF, PCBP1, TRIM28, AKT1, RPL10A, NRROS, FBL, FKBP4, TMEM109, HNRNPL, CALR, HNRNPUL2-BSCL2, FBXL19, USP5, HNRNPUL1, SRRT, PCYT2, RPS8, SDF4, LRRC59, ANAPC2, MRPL12, GNB1, NACA, VCP,
RAB1B, RPL27A, SMARCB1, TRAF7, MTA2, YKT6, POLDIP2, SPATA45, MTA1, TBC1D9B, MBOAT7, YBX1, GNA15, TYMS, LMNB1, RPL37A, CHPF2, MSN, LRFN4, LMNB2, DGKZ, MRPS34, P2RY8, SLCO4A1, CLUH,
CLPTM1, WDR82, SPN, ANXA6, EEF2, ARF5, IMPDH1, YWHAG, HDGF, MAF1, RPS4X, SREBF2, SNRNP70, BLTP2, DDX54, PLXND1, DYNLL2, PRELID1, FBXW5, MRM1, ARHGEF2, SRSF1, PSME3, GMDS, ACTR1B,
ARF3, LSM14B, SLC75A1, INSIG1, TSC22D4, ST3GAL4, RRS1, SSRP1, CLCN7, RPL28, PTGES3, HNRNPA2B1, NEURL4, SND1, RPL13, PARP10, DAZAP1, KHSRP, KLF16, LAMP1, WDR18, MGAT2, OS9, RPL7A, ACADVL,
TMED9, FPGS, PDIA6, CSNK1G2, NUCLEOLIN, BOP1, HNRNPAB, SLC38A10, MACROH2A1, PTPRCAP, ATP6AP1, SF3A2, PKN1, PSMD3, RPL32, HDAC1, NUP210, CANX, OAZ1, NHERF1, HSPA8, EIF4G1, USP19, TMEM123, ESYT1,
TNRC18, SMIM17, LSS, RPS2P5, CDC37, CORO1A, ZNF777, COX5A, MCM2, PCNA, ATXN2L, TRGV5P, ESYT2, ATAD3A, ILF3, ZNF219, RNF130, ACTG1, PREB, TAF15, GRAMD4, SPNS2, PRSS57, MYO1G, SASH3,
FAM78A, GADD45GIP1, DEF6, UNC13D, SUN2, OSBPL5, INO80B-WBP1, CAPN1, SF3A1, GPS1, UBE2E1, SCCPDH, RAB5C, RASAL3, TTLL12, DHCR24, SLC52A2, RER1, CSK, HNRNPC, CORO1B, EIF3B, MOGS, ZNF598, P4HB,
SERP1, TUBB, SART1, RBM42, GNAI2, BTF3, CPSF7, RPL23AP42, USP20, SMARCD2, DOCK2, PPAN-P2RY11, PIEZO1, HMG20B, RPN1, RPL37, STT3B, SMG5, TSSC4, TMSB4X, INPP5D, DCAF15, HNRNPF, DHCR7, CREG1,
UBE2M, AGPAT2, FAM168B, PPP3R1, TMEM164, LSM4, PFKL, CYC1, ZDHHC8, PBX2, EWSR1, SSBP4, LMF2, CDK4, KHDRBS1, SF1, CEBPA, TAGLN2, MAML1, SNAI3, BTBD2, EIF4G2, PRRC2A, CENPVL3, ARHGAP4,
ACTN4, TACC3, CHD3, HDAC10, ATP13A1, MATK, CCDC106, INPPL1, UBA52, GRK2, ANP32A, ISOC2, RCC2, MAN2B1, TLE5, RPS7, FADS2, TUBA1B, CEP131, FAAP100, ERF, SAFB, PTTG1IP, YWHAQ, COPE
